Transcription factor: Gata4 (GATA binding protein 4)
Species: Mus musculus
Database: TransmiR v3, ChIP-seq

Level 1: binding at a predicted promoter (173):
mmu-mir-138-2 mmu-mir-378b mmu-mir-93 mmu-mir-9718 mmu-mir-1945 mmu-mir-7080 mmu-mir-1962 mmu-mir-200c mmu-mir-6338 mmu-mir-12202 mmu-mir-499 mmu-mir-3961 mmu-mir-32 mmu-mir-6956 mmu-mir-3086 mmu-mir-6546 mmu-mir-7685 mmu-mir-107 mmu-mir-132 mmu-mir-216a mmu-mir-6977 mmu-mir-28a mmu-mir-6928 mmu-mir-194-1 mmu-mir-5104b
mmu-mir-12197 mmu-mir-24-1 mmu-mir-6349 mmu-mir-27b mmu-mir-5627 mmu-mir-449b mmu-mir-760 mmu-mir-8120 mmu-mir-802 mmu-mir-7004 mmu-mir-6921 mmu-mir-669n mmu-mir-217 mmu-mir-3100 mmu-mir-1949 mmu-mir-8115 mmu-mir-7227 mmu-mir-6374 mmu-mir-6961 mmu-mir-3079 mmu-mir-3089 mmu-mir-3081 mmu-mir-21c mmu-mir-3102 mmu-mir-3473f
mmu-mir-3059 mmu-mir-1932 mmu-mir-7655 mmu-mir-5624 mmu-mir-1843a mmu-mir-181b-2 mmu-mir-5625 mmu-mir-12182 mmu-mir-25 mmu-mir-153 mmu-mir-8119 mmu-mir-12191 mmu-mir-7116 mmu-mir-12195 mmu-mir-208a mmu-mir-6376 mmu-mir-331 mmu-mir-23b mmu-mir-6236 mmu-mir-6367 mmu-mir-7046 mmu-mir-26b mmu-mir-12188 mmu-mir-362 mmu-mir-8091
mmu-let-7c-1 mmu-mir-3074-1 mmu-mir-6413 mmu-mir-6922 mmu-mir-6910 mmu-mir-12205 mmu-mir-1933 mmu-mir-5098 mmu-mir-8108 mmu-mir-6341 mmu-mir-12185 mmu-mir-6929 mmu-mir-7015 mmu-mir-1946b mmu-mir-101c mmu-mir-1970c mmu-mir-6364 mmu-mir-7578 mmu-mir-7078 mmu-mir-6409 mmu-mir-702 mmu-mir-204 mmu-mir-5124a mmu-mir-7239 mmu-mir-6239
mmu-mir-7032 mmu-mir-7220 mmu-mir-500 mmu-mir-12192 mmu-mir-8109 mmu-mir-6982 mmu-mir-7025 mmu-mir-449a mmu-mir-6896 mmu-mir-139 mmu-mir-599 mmu-mir-3083b mmu-mir-713 mmu-mir-146b mmu-mir-3473e mmu-mir-7040 mmu-mir-30b mmu-mir-10b mmu-mir-99a mmu-mir-100 mmu-mir-7235 mmu-mir-125b-1 mmu-mir-5615-1 mmu-mir-1966 mmu-mir-688
mmu-mir-6899 mmu-mir-501 mmu-mir-497b mmu-mir-12193 mmu-mir-3471-2 mmu-mir-449c mmu-mir-3104 mmu-mir-7085 mmu-mir-7669 mmu-mir-874 mmu-mir-7077 mmu-mir-141 mmu-mir-3968 mmu-mir-3075 mmu-mir-188 mmu-mir-26a-1 mmu-mir-106b mmu-mir-5119 mmu-mir-3112 mmu-mir-1931 mmu-mir-5106 mmu-mir-1927 mmu-mir-12196 mmu-mir-875 mmu-mir-7681
mmu-mir-181a-2 mmu-mir-7657 mmu-mir-215 mmu-mir-6924 mmu-mir-7054 mmu-mir-1970b mmu-mir-155 mmu-mir-7212 mmu-mir-5620 mmu-mir-695 mmu-mir-7065 mmu-mir-1941 mmu-mir-5130 mmu-mir-6402 mmu-let-7a-2 mmu-mir-532 mmu-mir-219a-1 mmu-mir-6244 mmu-mir-212 mmu-mir-692-3 mmu-mir-7658 mmu-mir-7001 mmu-mir-12187

Level 2: binding at a promoter supported by high-throughput data (235):
mmu-mir-7073, mmu-mir-6901, mmu-mir-22, mmu-mir-6904, mmu-mir-6960, mmu-mir-1958, mmu-mir-5619, mmu-mir-19a, mmu-mir-7060, mmu-mir-877, mmu-mir-719, mmu-mir-6913, mmu-mir-7028, mmu-mir-126a, mmu-mir-7038, mmu-mir-148b, mmu-mir-7079, mmu-mir-3064, mmu-mir-686, mmu-mir-6969, mmu-mir-6967-1, mmu-mir-350, mmu-mir-3473g, mmu-mir-7083, mmu-mir-8093,
mmu-mir-7003, mmu-mir-7042, mmu-mir-678, mmu-mir-7225, mmu-mir-18a, mmu-mir-664, mmu-mir-301a, mmu-mir-6902, mmu-mir-879, mmu-mir-423, mmu-mir-320, mmu-mir-186, mmu-mir-1291, mmu-mir-7084, mmu-mir-709, mmu-mir-1929, mmu-mir-697, mmu-mir-326, mmu-mir-1894, mmu-mir-17, mmu-mir-7061, mmu-mir-324, mmu-mir-3084-1, mmu-mir-8098, mmu-mir-7064,
mmu-mir-6371, mmu-mir-3067, mmu-mir-7666, mmu-mir-6965, mmu-mir-6954, mmu-mir-6911, mmu-mir-6970, mmu-mir-1960, mmu-mir-6966, mmu-mir-6994, mmu-mir-5621, mmu-mir-8097, mmu-mir-7006, mmu-mir-6986, mmu-mir-7070, mmu-mir-6984, mmu-mir-6897, mmu-mir-872, mmu-mir-7008, mmu-mir-705, mmu-mir-7662, mmu-mir-339, mmu-mir-5100, mmu-mir-1192, mmu-mir-6925,
mmu-mir-345, mmu-mir-5125, mmu-mir-5134, mmu-mir-3473d, mmu-mir-7674, mmu-mir-7059, mmu-mir-7043, mmu-mir-6988, mmu-mir-6418, mmu-mir-29b-2, mmu-mir-7037, mmu-mir-6931, mmu-mir-103-2, mmu-mir-1191a, mmu-mir-7053, mmu-mir-6968, mmu-mir-6905, mmu-mir-7036b, mmu-mir-6967-2, mmu-mir-5709, mmu-mir-3062, mmu-mir-3618, mmu-mir-7082, mmu-mir-7016, mmu-mir-6359,
mmu-mir-3101, mmu-mir-103-1, mmu-mir-7009, mmu-mir-6898, mmu-mir-15b, mmu-mir-6958, mmu-mir-6998, mmu-mir-7002, mmu-mir-7019, mmu-mir-7668, mmu-mir-133a-2, mmu-mir-6993, mmu-mir-7020, mmu-mir-219c, mmu-mir-1951, mmu-mir-101b, mmu-mir-7024, mmu-mir-8101, mmu-mir-1938, mmu-mir-7667, mmu-mir-219b, mmu-mir-5617, mmu-mir-7670, mmu-mir-3091, mmu-mir-7021,
mmu-mir-1839, mmu-mir-6403, mmu-mir-340, mmu-mir-6407, mmu-mir-6947, mmu-mir-7068, mmu-mir-692-1, mmu-mir-181b-1, mmu-mir-6900, mmu-mir-6979, mmu-mir-6345, mmu-mir-6948, mmu-mir-7687, mmu-mir-3061, mmu-mir-19b-1, mmu-mir-7219, mmu-mir-7026, mmu-mir-7652, mmu-mir-7672, mmu-mir-6987, mmu-mir-693, mmu-mir-5133, mmu-mir-3098, mmu-mir-761, mmu-mir-1934,
mmu-mir-6908, mmu-mir-1306, mmu-mir-7237, mmu-mir-3077, mmu-mir-5622, mmu-mir-6951, mmu-mir-1898, mmu-mir-1950, mmu-mir-3572, mmu-mir-21a, mmu-mir-20a, mmu-mir-7682, mmu-mir-7119, mmu-mir-6952, mmu-mir-1981, mmu-mir-1a-1, mmu-mir-6955, mmu-mir-3066, mmu-mir-16-2, mmu-mir-6990, mmu-mir-92a-1, mmu-mir-7647, mmu-mir-546, mmu-mir-7665, mmu-mir-704,
mmu-mir-181a-1, mmu-mir-148a, mmu-mir-7052, mmu-mir-3069, mmu-mir-7075, mmu-mir-7013, mmu-mir-1843b, mmu-mir-7034, mmu-mir-7115, mmu-mir-7036a, mmu-mir-210, mmu-mir-3094, mmu-mir-7056, mmu-mir-7243, mmu-mir-1190, mmu-mir-6964, mmu-mir-7236, mmu-mir-7089, mmu-mir-30c-1, mmu-mir-3535, mmu-mir-6912, mmu-mir-5116, mmu-mir-6959, mmu-mir-7663, mmu-mir-7081,
mmu-mir-7051, mmu-mir-717, mmu-mir-1892, mmu-mir-6992, mmu-mir-7067, mmu-mir-1982, mmu-mir-5113, mmu-mir-1930, mmu-mir-26a-2, mmu-mir-7651, mmu-mir-652, mmu-mir-1b, mmu-mir-6907, mmu-mir-3084-2, mmu-mir-7069, mmu-mir-7a-1, mmu-mir-7041, mmu-mir-7071, mmu-mir-491, mmu-mir-7675, mmu-mir-30e, mmu-mir-6926, mmu-mir-6384, mmu-mir-6541, mmu-mir-707,
mmu-mir-5618, mmu-mir-30d, mmu-mir-744, mmu-mir-6392, mmu-mir-7238, mmu-mir-6971, mmu-mir-29c, mmu-mir-7023, mmu-mir-7049, mmu-mir-8102
